Organism: Homo sapiens
Source: Harmonizome dataset GeneRIF Biological Term Annotations
Set type: biological term
Association: gene-biological term associations from literature-supported statements describing functions of genes
Measurement: association by literature curation

Genes (79):
AKT1, APP, ARRB1, ARRB2, BAX, BCL2L11, BIRC2, CARD8, CCL2, CCN2, CDKN1A, CLDN6, CYP2E1, DAB2IP, DAPK1, DAXX, DOCK3, E2F1, EIF2AK2, FAS, GAPDH, GHRL, GLRX, GNA13, GSK3B,
GZMB, HIF1A, HSP90AA1, HSPA1A, HSPA1B, IGF1R, IL6, ITGAV, ITGB5, JAK2, KLF5, KLHDC10, LTBR, MAP2K6, MAP3K1, MAP3K4, MAP3K5, MAP3K6, MAPK1, MAPK14, MAPK8, MAPK8IP3, MCRS1, MIR20A, NFKB1,
NPPA, PARK7, PDPK1, PGAM5, PIK3CG, PPM1L, PPP5C, PRKCD, PRMT1, PTPN11, RPS6KA3, S100A1, SERTAD1, SIAH1, SMN1, SOCS1, SPHK1, STRAP, TLR4, TNFRSF1B, TP53, TP73, TRAF2, TRAF6, TXN,
TXN2, TXNIP, YWHAQ, ZNF622

Gene list: ask1
